Gene set: HSPA1A
Organism: Homo sapiens
Source: Harmonizome dataset Hub Proteins Protein-Protein Interactions
Set type: hub protein
Association: protein-hub protein associations from aggregated protein-protein interaction data
Measurement: association by data aggregation
heat shock 70kDa protein 1A. This intronless gene encodes a 70kDa heat shock protein which is a member of the heat shock protein 70 family. In conjuction with other heat shock proteins, this protein stabilizes existing proteins against aggregation and mediates the folding of newly translated proteins in the cytosol and in organelles. It is also involved in the ubiquitin-proteasome pathway through interaction with the AU-rich element RNA-binding protein 1. The gene is located in the major histocompatibility complex class III region, in a cluster with two closely related genes which encode similar proteins. [provided by RefSeq, Jul 2008] (NCBI Entrez Gene Database, 3303)
Link: http://www.ncbi.nlm.nih.gov/gene/3303

Genes (142):
- AIFM1 (apoptosis inducing factor mitochondria associated 1)
- APAF1 (apoptotic peptidase activating factor 1)
- APEX1 (apurinic/apyrimidinic endodeoxyribonuclease 1)
- APOB (apolipoprotein B)
- AR (androgen receptor)
- ARRB1 (arrestin beta 1)
- ARRB2 (arrestin beta 2)
- ATXN1 (ataxin 1)
- BAG1 (BAG cochaperone 1)
- BAG2 (BAG cochaperone 2)
- BAG3 (BAG cochaperone 3)
- BAG4 (BAG cochaperone 4)
- BAG6 (BAG cochaperone 6)
- BCL2 (BCL2 apoptosis regulator)
- BCL2L12 (BCL2 like 12)
- BRAF (B-Raf proto-oncogene, serine/threonine kinase)
- BRSK1 (BR serine/threonine kinase 1)
- CACNA1E (calcium voltage-gated channel subunit alpha1 E)
- CDH1 (cadherin 1)
- CDK9 (cyclin dependent kinase 9)
- CFAP52 (cilia and flagella associated protein 52)
- CHRNA7 (cholinergic receptor nicotinic alpha 7 subunit)
- CHUK (component of inhibitor of nuclear factor kappa B kinase complex)
- COPS5 (COP9 signalosome subunit 5)
- CUL4A (cullin 4A)
- CUL9 (cullin 9)
- DNAAF4 (dynein axonemal assembly factor 4)
- DNAJA2 (DnaJ heat shock protein family (Hsp40) member A2)
- DNAJA3 (DnaJ heat shock protein family (Hsp40) member A3)
- DNAJB1 (DnaJ heat shock protein family (Hsp40) member B1)
- DNAJB11 (DnaJ heat shock protein family (Hsp40) member B11)
- DNAJC3 (DnaJ heat shock protein family (Hsp40) member C3)
- EGFR (epidermal growth factor receptor)
- EIF2AK1 (eukaryotic translation initiation factor 2 alpha kinase 1)
- EIF2AK2 (eukaryotic translation initiation factor 2 alpha kinase 2)
- ESR1 (estrogen receptor 1)
- ESR2 (estrogen receptor 2)
- FANCC (FA complementation group C)
- FCHSD1 (FCH and double SH3 domains 1)
- FNBP1 (formin binding protein 1)
- FOS (Fos proto-oncogene, AP-1 transcription factor subunit)
- GABARAP (GABA type A receptor-associated protein)
- GABARAPL1 (GABA type A receptor associated protein like 1)
- GABARAPL2 (GABA type A receptor associated protein like 2)
- GPR37 (G protein-coupled receptor 37)
- GRIN1 (glutamate ionotropic receptor NMDA type subunit 1)
- GRIN2D (glutamate ionotropic receptor NMDA type subunit 2D)
- H2AX (H2A.X variant histone)
- HCFC1 (host cell factor C1)
- HMGA1 (high mobility group AT-hook 1)
- HSBP1 (heat shock factor binding protein 1)
- HSF1 (heat shock transcription factor 1)
- HSP90AA1 (heat shock protein 90 alpha family class A member 1)
- HSP90AB1 (heat shock protein 90 alpha family class B member 1)
- HSPA1A (heat shock protein family A (Hsp70) member 1A)
- HSPA8 (heat shock protein family A (Hsp70) member 8)
- HSPBP1 (HSPA (Hsp70) binding protein 1)
- IFNG (interferon gamma)
- IKBKB (inhibitor of nuclear factor kappa B kinase subunit beta)
- IKBKE (inhibitor of nuclear factor kappa B kinase subunit epsilon)
- IKBKG (inhibitor of nuclear factor kappa B kinase regulatory subunit gamma)
- IL7R (interleukin 7 receptor)
- KDM1A (lysine demethylase 1A)
- KRT18 (keratin 18)
- KRT7 (keratin 7)
- MAP1LC3A (microtubule associated protein 1 light chain 3 alpha)
- MAP1LC3B (microtubule associated protein 1 light chain 3 beta)
- MAP2K1 (mitogen-activated protein kinase kinase 1)
- MAP3K1 (mitogen-activated protein kinase kinase kinase 1)
- MAP3K14 (mitogen-activated protein kinase kinase kinase 14)
- MAP3K3 (mitogen-activated protein kinase kinase kinase 3)
- MAP3K5 (mitogen-activated protein kinase kinase kinase 5)
- MAP3K7 (mitogen-activated protein kinase kinase kinase 7)
- MAP3K8 (mitogen-activated protein kinase kinase kinase 8)
- MAPK10 (mitogen-activated protein kinase 10)
- MAPK8 (mitogen-activated protein kinase 8)
- MAPK9 (mitogen-activated protein kinase 9)
- MME (membrane metalloendopeptidase)
- MOS (MOS proto-oncogene, serine/threonine kinase)
- MSR1 (macrophage scavenger receptor 1)
- MYSM1 (Myb like, SWIRM and MPN domains 1)
- NFKB1 (nuclear factor kappa B subunit 1)
- NOD1 (nucleotide binding oligomerization domain containing 1)
- NQO1 (NAD(P)H quinone dehydrogenase 1)
- NR3C1 (nuclear receptor subfamily 3 group C member 1)
- NUAK1 (NUAK family kinase 1)
- PACSIN1 (protein kinase C and casein kinase substrate in neurons 1)
- PACSIN2 (protein kinase C and casein kinase substrate in neurons 2)
- PACSIN3 (protein kinase C and casein kinase substrate in neurons 3)
- PAX8 (paired box 8)
- PEX5 (peroxisomal biogenesis factor 5)
- PGAM5 (PGAM family member 5, mitochondrial serine/threonine protein phosphatase)
- PGLYRP1 (peptidoglycan recognition protein 1)
- PHLDA1 (pleckstrin homology like domain family A member 1)
- PNP (purine nucleoside phosphorylase)
- PPP1R15A (protein phosphatase 1 regulatory subunit 15A)
- PRKCA (protein kinase C alpha)
- PRKCE (protein kinase C epsilon)
- PRKN (parkin RBR E3 ubiquitin protein ligase)
- PRR5 (proline rich 5)
- PSTPIP1 (proline-serine-threonine phosphatase interacting protein 1)
- PTGES3 (prostaglandin E synthase 3)
- PTMA (prothymosin alpha)
- RAD23A (RAD23 nucleotide excision repair protein A)
- RAD52 (RAD52 DNA repair protein)
- RAP1A (RAP1A, member of RAS oncogene family)
- RAPGEF2 (Rap guanine nucleotide exchange factor 2)
- RBX1 (ring-box 1)
- REL (REL proto-oncogene, NF-kB subunit)
- RELA (RELA proto-oncogene, NF-kB subunit)
- RHOA (ras homolog family member A)
- RICTOR (RPTOR independent companion of MTOR complex 2)
- RIPK1 (receptor interacting serine/threonine kinase 1)
- RIPK2 (receptor interacting serine/threonine kinase 2)
- RIPK3 (receptor interacting serine/threonine kinase 3)
- SLC5A1 (solute carrier family 5 member 1)
- SMAD2 (SMAD family member 2)
- SMAD3 (SMAD family member 3)
- SNCA (synuclein alpha)
- SNCB (synuclein beta)
- SNRK (SNF related kinase)
- SOX9 (SRY-box transcription factor 9)
- SRRM2 (serine/arginine repetitive matrix 2)
- SSTR3 (somatostatin receptor 3)
- ST13 (ST13 Hsp70 interacting protein)
- STIP1 (stress induced phosphoprotein 1)
- STK11 (serine/threonine kinase 11)
- STUB1 (STIP1 homology and U-box containing protein 1)
- SUMO2 (small ubiquitin like modifier 2)
- TBK1 (TANK binding kinase 1)
- TCERG1 (transcription elongation regulator 1)
- TERF2IP (TERF2 interacting protein)
- TOMM70 (translocase of outer mitochondrial membrane 70)
- TP53 (tumor protein p53)
- TRIAP1 (TP53 regulated inhibitor of apoptosis 1)
- TRIM24 (tripartite motif containing 24)
- TSSK6 (testis specific serine kinase 6)
- TTC1 (tetratricopeptide repeat domain 1)
- YWHAB (tyrosine 3-monooxygenase/tryptophan 5-monooxygenase activation protein beta)
- YWHAG (tyrosine 3-monooxygenase/tryptophan 5-monooxygenase activation protein gamma)
- YWHAQ (tyrosine 3-monooxygenase/tryptophan 5-monooxygenase activation protein theta)
- YWHAZ (tyrosine 3-monooxygenase/tryptophan 5-monooxygenase activation protein zeta)
